Organism: Homo sapiens
Source: Harmonizome dataset COSMIC Cell Line Gene Mutation Profiles
Set type: cell line
Association: gene-cell line associations by mutation of gene in cell line
Measurement: gene mutation by data aggregation

Genes (174):
ABCA9, ACSF2, ADAMTSL2, ADCK1, ADGRF2P, ADNP2, AHI1, ALAD, ALDOA, AOX1, ASTN1, ASXL2, ATP2A1, ATP6V1B1, B3GALNT1, BANP, BMPR1B, BNC2, BOLA3, C5, C7, CACHD1, CAPN14, CASP3, CDH16,
CDYL2, CEP250, CER1, CHAC1, CHURC1, CLEC4F, CMTM1, CNTNAP3B, COBLL1, COG3, CORO7, COTL1, CRISP3, CTNNB1, CUBN, CUL5, CWC27, DGKE, DIDO1, DLAT, DNAH3, DPM2, EFR3A, EMC1, EML6,
EPN3, EPPK1, ESYT1, FAN1, FHAD1, FLG, FZD3, GALNT1, GET4, GGT1, GIPC1, GPR179, GRIK3, GTF3C5, GUSB, HAL, HEATR5A, HIBADH, HIP1, HLA-DOB, HOXA5, HSPA1L, HTRA2, HTT, IL18R1,
INPP5E, ITPR3, KANK1, KCNK10, KDM2B, KHDRBS2, KMT5B, KRT24, LGALS3BP, LIMK1, LRFN2, MAML3, MDGA2, MED4, MMEL1, MPDZ, MRPL44, MUC4, MXRA5, NALCN, NBEAL1, NCF4, NEXMIF, NR2C1, NRG1,
OASL, OR10R2, OR10X1, OR1L6, OR4C46, ORC5, OSBPL6, OSBPL8, OTOP2, OVCH1, PAPLN, PARP1, PASD1, PASK, PCDHB10, PCDHB11, PCDHB7, PCDHB8, PCDHGC5, PCLO, PCNX1, PDE4DIP, PDLIM2, PELP1, POLD1,
PPP1R3D, PSG1, PSG4, PTPRB, PXN, QPCT, RETREG2, RGPD4, RICTOR, SCNN1D, SEMA4F, SHROOM3, SIGLEC1, SIGLEC8, SLC22A16, SLC29A3, SLC38A12, SLC43A1, SLC4A5, SLIT1, SMARCA4, SNCAIP, SNRPA1, SPACA4, SRP14,
SYBU, SYNJ2, TACC2, TAF5L, TAP2, THBS2, TMEM72, TNNI1, TP53, TPP2, TPSB2, TRPM6, TTN, UNC80, WDFY3, WHRN, WRAP73, ZFYVE26, ZMIZ1, ZNF252P, ZNF263, ZNF396, ZNF496, ZNF598

Set: TOV-112D
TOV-112D is a human epithelial cell line initiated in October of 1992 from a patient with early onset ovarian cancer. The patient was of French-Canadian descent with an unknown family history of ovarian cancer. (Experimental Factor Ontology, EFO_0005263)
